Organism: Drosophila melanogaster
Source: Gene Ontology annotations
Aspect: cellular component
Evidence codes: IPI physical interaction

Genes annotated directly (4):
- Acam (Androcam): part of, IPI with jar PMID:16790438
- Cam (Calmodulin): part of, IPI with jar PMID:16790438
- jar (jaguar): part of, IPI with Acam PMID:16790438; IPI with Mlc-c PMID:16917818
- Mlc-c: part of, IPI with jar PMID:16917818

GO term: myosin VI complex
A myosin complex containing one or more class VI myosin heavy chains and associated light chains. Myosin VI has a single IQ motif in the neck and a tail region with a coiled coil domain followed by a unique globular domain; a unique insertion that enables myosin VI to move towards the pointed or minus end of actin filaments.
Identifier: GO:0031476
Parent terms: is a unconventional myosin complex
